# HNRNPL (heterogeneous nuclear ribonucleoprotein L)

Organism: Homo sapiens
Source: TransmiR v3, ChIP-seq

Level 1: binding at a predicted promoter (132):
- hsa-mir-10393
- hsa-mir-10396a
- hsa-mir-10396b
- hsa-mir-10401
- hsa-mir-10523
- hsa-mir-11401
- hsa-mir-1199
- hsa-mir-12115
- hsa-mir-12128
- hsa-mir-12133
- hsa-mir-12136
- hsa-mir-1225
- hsa-mir-1229
- hsa-mir-1244-1
- hsa-mir-1248
- hsa-mir-1250
- hsa-mir-1255a
- hsa-mir-1301
- hsa-mir-1302-10
- hsa-mir-1302-3
- hsa-mir-130b
- hsa-mir-140
- hsa-mir-152
- hsa-mir-153-2
- hsa-mir-185
- hsa-mir-1914
- hsa-mir-200a
- hsa-mir-200b
- hsa-mir-2467
- hsa-mir-26a-1
- hsa-mir-26b
- hsa-mir-29b-2
- hsa-mir-29c
- hsa-mir-301b
- hsa-mir-3127
- hsa-mir-3131
- hsa-mir-3143
- hsa-mir-3164
- hsa-mir-3180-1
- hsa-mir-3180-2
- hsa-mir-3180-3
- hsa-mir-3180-4
- hsa-mir-3180-5
- hsa-mir-3183
- hsa-mir-3187
- hsa-mir-3190
- hsa-mir-3193
- hsa-mir-3194
- hsa-mir-326
- hsa-mir-338
- hsa-mir-3622b
- hsa-mir-3648-1
- hsa-mir-3648-2
- hsa-mir-3649
- hsa-mir-3680-2
- hsa-mir-375
- hsa-mir-429
- hsa-mir-4298
- hsa-mir-4440
- hsa-mir-4441
- hsa-mir-4442
- hsa-mir-4477a
- hsa-mir-4479
- hsa-mir-4503
- hsa-mir-4505
- hsa-mir-4521
- hsa-mir-4639
- hsa-mir-4666a
- hsa-mir-4669
- hsa-mir-4672
- hsa-mir-4676
- hsa-mir-4722
- hsa-mir-4724
- hsa-mir-4728
- hsa-mir-4747
- hsa-mir-4757
- hsa-mir-4758
- hsa-mir-4761
- hsa-mir-5002
- hsa-mir-5087
- hsa-mir-5093
- hsa-mir-5188
- hsa-mir-5189
- hsa-mir-5192
- hsa-mir-548b
- hsa-mir-548h-2
- hsa-mir-564
- hsa-mir-5707
- hsa-mir-574
- hsa-mir-583
- hsa-mir-595
- hsa-mir-606
- hsa-mir-6080
- hsa-mir-6083
- hsa-mir-612
- hsa-mir-617
- hsa-mir-618
- hsa-mir-634
- hsa-mir-640
- hsa-mir-647
- hsa-mir-6511a-2
- hsa-mir-6513
- hsa-mir-6516
- hsa-mir-657
- hsa-mir-661
- hsa-mir-663a
- hsa-mir-6717
- hsa-mir-6724-1
- hsa-mir-6724-2
- hsa-mir-6724-3
- hsa-mir-6724-4
- hsa-mir-6744
- hsa-mir-6745
- hsa-mir-6753
- hsa-mir-6757
- hsa-mir-6770-2
- hsa-mir-6772
- hsa-mir-6775
- hsa-mir-6782
- hsa-mir-6787
- hsa-mir-6809
- hsa-mir-6823
- hsa-mir-6829
- hsa-mir-6859-2
- hsa-mir-6862-2
- hsa-mir-7111
- hsa-mir-7114
- hsa-mir-765
- hsa-mir-7847
- hsa-mir-8066
- hsa-mir-943
- hsa-mir-9898

Level 2: binding at a promoter supported by high-throughput data (73):
hsa-mir-1226, hsa-mir-1237, hsa-mir-1278, hsa-mir-1294, hsa-mir-1302-11, hsa-mir-1303, hsa-mir-17, hsa-mir-18a, hsa-mir-1908, hsa-mir-191, hsa-mir-1915, hsa-mir-192, hsa-mir-194-2, hsa-mir-19a, hsa-mir-19b-1, hsa-mir-20a, hsa-mir-30c-1, hsa-mir-30e, hsa-mir-3121, hsa-mir-3128, hsa-mir-3135a, hsa-mir-3173, hsa-mir-3614, hsa-mir-3646, hsa-mir-3651,
hsa-mir-3654, hsa-mir-3680-1, hsa-mir-3692, hsa-mir-425, hsa-mir-4448, hsa-mir-4467, hsa-mir-4485, hsa-mir-4498, hsa-mir-4506, hsa-mir-4523, hsa-mir-4651, hsa-mir-4668, hsa-mir-4687, hsa-mir-4727, hsa-mir-4774, hsa-mir-4784, hsa-mir-5009, hsa-mir-5090, hsa-mir-5094, hsa-mir-548ac, hsa-mir-548ax, hsa-mir-5690, hsa-mir-600, hsa-mir-621, hsa-mir-625,
hsa-mir-636, hsa-mir-6511a-1, hsa-mir-6511b-1, hsa-mir-6511b-2, hsa-mir-6743, hsa-mir-6770-1, hsa-mir-6770-3, hsa-mir-6780b, hsa-mir-6781, hsa-mir-6783, hsa-mir-6802, hsa-mir-6803, hsa-mir-6804, hsa-mir-6826, hsa-mir-6843, hsa-mir-6859-3, hsa-mir-6864, hsa-mir-6865, hsa-mir-6866, hsa-mir-6877, hsa-mir-7110, hsa-mir-762, hsa-mir-92a-1
